# PMC2956119__F1

Organism: Homo sapiens
Source: Harmonizome dataset PFOCR Pathway Figure Associations 2024
Set type: pathway
Association: protein-pathway associations extracted from figures in published literature
Measurement: association by literature curation

This figure shows the two distinct but ultimately converging apoptosis signaling pathways in mammals (Pathway Figure Optical Character Recognition, )

Genes (7):
- APAF1 (apoptotic peptidase activating factor 1)
- BAX (BCL2 associated X, apoptosis regulator)
- BID (BH3 interacting domain death agonist)
- CASP3 (caspase 3)
- CASP9 (caspase 9)
- FADD (Fas associated via death domain)
- FAS (Fas cell surface death receptor)

Study: PMC2956119
Link: https://pfocr.wikipathways.org/figures/PMC2956119__F1.html
